Organism: Mus musculus
Source: ChIP-Atlas target genes
Method: ChIP-seq peaks within 1 kb of the transcription start site, averaged over public experiments; at most 1,000 genes are listed

Genes ranked by mean peak score (1000):
Zfp869, Sharpin, Maf1, Tepsin, Ndufaf8, Paip2b, G3bp1, Rtn4, Arrdc4, Sun1, Atp5f1b, Tnrc6b, Hnrnpc, Arid4a, Opa3, Emp3, Srxn1, Sp2, Ap3m2, Lmna, Wasf2, Hmgcs1, Sp1, Stk40, Traf2,
Ube2c, Spag9, Camta1, Tom1, Kbtbd7, Cnot3, Srm, H3f3b, Osbp, Asmt, Bbs12, Glrx5, Fdft1, Rbm25, Vps26b, Ncapd3, Abhd2, Rfx1, Atp5mc1, Gatad2a, Flad1, S100a3, Cetn4, Rnf5, Ankrd54,
Wdfy2, Sertad1, Cnot1, Bmal1, Nme1, Dolpp1, Ttbk2, Maea, Nt5dc3, Stip1, Prkaca, Mideas, Zswim3, Acot8, Nucb2, Trib1, H2bc7, H2ac7, Slc25a45, Rrbp1, Ska2, Prr11, Gm5165, Klf10, Ap2a1,
Creb5, Rmc1, Eif5, Eif2ak3, Sap30bp, Recql5, Ppp6r3, Snx27, Tnfaip3, Cic, Ngdn, Iffo1, Myl12a, Pccb, Elavl2, Cyp2u1, Dynlt2a2, Dynlt2a3, Zfp687, Anp32e, Mboat2, Ticam1, Cacul1, Ptbp1, Pcgf5,
Tcte3, Akap8l, Zswim4, Fbxo4, Tet3, Dnm2, Tesk2, Plec, Jpt1, Adgrg1, Srpra, Foxred1, Nfatc2ip, Tdrkh, Abcb8, Vim, Oasl1, Rab11b, Sack1d, Slc17a8, Ddit3, Eif4e, Elf1, Ubxn4, Dcaf11,
Gm51425, Ermardl2, Tcerg1, Dhrs9, Rab5b, Cfap126, Anp32a, Shld2, Glud1, Dclk1, Ermardl1, Cdt1, Rpn2, Mroh8, Rbm27, Mtmr4, Mis12, Derl2, Ubald1, Slc35e4, Fblim1, Get4, Ippk, Top2a, Cdk2ap2,
Enthd1, Srsf2, Mfsd11, Ist1, H2bc24, H2bc23, H2ac24, H2ac23, Zfp654, Cggbp1, Usp38, Rhoq, Tomm40, H3c15, H3c14, Lrrc8b, Ndufa5, Asb15, Zfp143, Ankhd1, Hspa5, Tubb4b, Wdr36, Arhgap18, Ptp4a1,
Cltc, Rrp9, Parp3, Ensa, Prss22, Micall1, Evi5l, Jpt2, Dgcr8, Rapgef3, Flvcr2, Noct, Ilf2, Klhl21, Nr1d1, Katnb1, Ptprn, Wdr62, Spsb3, Nubp2, Srgap2, Fam72a, Baz1b, Zkscan1, Rbm15,
Mxd4, Ipo5, Chmp4b, Myh10, Efnb2, Emp1, Mpp4, Spag7, Pan2, Tedc1, Sh3bp4, Ift27, Prnp, Prn, Cnpy3, Ermard, Dynll1, C3ar1, Stmp1, Epb41l1, Tpm2, Ankmy1, Hnrnpl, Gmfg, Lsp1,
Psmb3, Ubald2, Serpinb8, Bcas3, Prmt5, Zfp248, Capns1, Kmt5c, Mdc1, Fam107b, Tmem94, Eps8, Hbp1, Ifrd1, Cep192, Pgd, Pip5kl1, Tgfbr2, Shisa5, Tom1l2, Drc3, Knl1, Fosl2, Mvk, Mmab,
Sbno2, Cd151, Myl6b, Lrch4, Atosb, Hmga1b, Hmga1, Brd2, Timm13, Acadvl, Slc25a42, Eif3j2, Eif3j1, Lrp8, Ivd, Herc2, Rab40c, Aktip, Rc3h1, Chlsn, Golph3l, Gtf2a1, Phldb1, Denr, Matcap1,
Adissp, Kctd11, Cela1, Ttc41, Pvr, Rcan1, Atg5, Slc39a1, Got1, Mast2, Khsrp, Dazap2, Gpr108, Zfp219, Samd4b, BC049762, Ppm1b, Socs5, Fam110a, Zswim1, Akr1e1, Tagln2, Herpud1, Tnpo1, Ppp1r15b,
Canx, Acyp1, Hltf, H3c10, Ric8b, Prr5l, Cgref1, Slc39a13, Slc39a3, Syt1, Pdp2, Hsp90b1, Cdkn2d, Npc2, Isca2, Tmem65, Recql, Golt1b, Ndufs7, Fem1b, Ap2a2, Qars1, Tubb6, Zfp948, Qtman,
Rab4b, Cbx5, Swsap1, Eif4a1, Isy1, Sptlc2, Mapre2, Ift140, Cramp1, Sspn, Tpbg, Zfp91, Lpxn, Actn4, Hnrnpa1, Actl6a, Tprn, Polg, Spc25, Uckl1, Aars1, Rnf181, Actn1, Tomm20, Ttc39a,
Gpat3, Usp5, Furin, Nlk, Traf7, Ahcyl2, Ctnnbip1, Pacsin2, Nol6, Tuba1c, Agpat4, Kpnb1, Or10aa1, Kif1b, P4hb, Blcap, Nars1, Cyfip1, Ncapg2, Ppp1r11, 2610008E11Rik, 6430571L13Rik, Mon1b, Hscb, Chek2,
Ap1g1, Kctd9, Cdca2, Sertad2, Mical1, Atp5mj, Smim3, Med15, Cdca3, Cd1d1, Ezr, Tspan4, S100a10, Mfsd12, Ppp2ca, Midn, Kansl2, Ifi204, Smim14, Nudt2, Kif24, Lbr, Fbh1, Ankrd16, Tpcn1,
Drc10, Tcf19, Cchcr1, Gpr35, Maff, Smg5, Ankrd40, Sdf2l1, Crebrf, Stil, Sfxn5, Trim45, Dtnb, Coq8b, Kdm4b, Pabpn1, Slc46a3, Tsacc, Cct3, Scn1b, Mpzl1, Lamtor4, Bach1, Gigyf2, Cd14,
Hjurp, A730008H23Rik, Ciart, Mettl26, Rin1, Ruvbl2, Gys1, Tmtc4, Chchd2, Klhl9, Hmgn1, Dnajb6, Polr2a, Etv5, Wdfy4, Hrh1, Cd63, Mtor, Sel1l, Rangap1, Gm6712, Ctla2b, Mcm5, Tia1, Fam76b,
Cep57, Ifi211, Maco1, Cdk5rap3, Hic1, Ubb, Gtpbp8, Paxx, Bbs5, Gpr3, Pimreg, Hspa8, Ypel4, Kmt5a, Erap1, Capg, Krtap1-5, Agbl5, Umad1, Rpa3, Stt3a, Jak2, Hnrnpr, Med16, Copz1,
Kat6b, Ilf3, Yju2, Gm12258, Kctd20, Nacc2, Pdzd9, Coq7, Cxcl10, Csrnp1, Brip1, Tmem218, Zfp790, Dph5, Rnd1, Zbtb3, Shc1, Cnnm2, Slfn2, Med28, Spryd3, Arl14ep, Lrif1, Dclre1c, Slc49a4,
Ddi2, Cln3, Zfyve21, Xrcc3, Snx32, Clcn3, Kif18b, Txnip, Zbtb21, Fryl, Zfp367, Lta4h, H2ax, Qtgal, Map7d1, Tbce, Lgals8, Ccdc107, Pop5, Nap1l4, Oip5, Nusap1, Hgs, Arl16, Cirbp,
Sgms2, Homer1, Or51ab3, H2ac25, H3c1, Ets1, Eapp, Clec2g, Gatad2b, Pex5, Zcchc14, Ahi1, Hint2, Isg20, H1f8, Pdcd6ip, Apobr, Tmem198b, Jmjd1c, H2aj, Kcnab3, Glg1, Tlr4, Cytip, Prdx1,
Ypel5, Ip6k2, Zfp511, Tubgcp2, H3c8, Zfp120, Dpy19l4, Calr, Zmym6, Rab3a, Osgin1, Ufl1, Sfr1, Frem2, Zfp119a, Rel, Cops8, Rps29, Dab2ip, Cmpk1, Tfcp2, Cdc25c, Zyx, Pin1, Slc12a4,
Frat2, P2ry14, Gm17455, Tnfaip6, Rnf13, Zfp574, Mynn, Ubxn6, Per2, Zfp809, Krtap2-4, Nfe2l1, Palld, Cyb5a, Ung, Fmc1, Sacm1l, Ppwd1, Cenpk, Atosa, Zfp775, N4bp3, Fkbp14, Gm13285, Mafg,
Mxd1, Cdca8, Airim, Ifit3b, Naa35, Pcmtd1, Rela, Amdhd2, Ubd, Lamc1, Aox1, Aph1c, Opn3, Mospd3, Ptpn23, Klf6, Tmx2, Med19, Fdxr, Dhx16, Wbp4, Os9, AI987944, Rab11a, Zswim6,
Cttnbp2nl, Ddost, Irf5, Cnih4, Xpot, Clcf1, Fxyd5, Sh2d1b1, Nlrp1b, Prkn, Pacrg, Ticrr, Ctnnal1, Ddx39a, Plekhn1, Actr1a, Abhd1, Glrx, Narf, Dcaf7, Orc2, H2ac19, H2ac18, Il6ra, Tmcc3,
Ttll5, Erg28, Hdgfl2, Gm4861, Unk, Shc3, Cfap418, Tes, Sema6b, Rragc, Msantd4, Zbtb5, Srp19, Eri3, Vps4b, Pim1, Tank, Ect2, Mvd, Plag1, Atf4, Tigd3, Kyat3, Dmpk, Ftl1,
Ubn1, Glyr1, Tnfsf13b, Gsk3b, Myh9, Rad54l2, Ncdn, AU040320, Coq8a, Sprr1a, Slc68a2, Cdr2, Zfp691, Hsf2, Sfi1, Gltp, Arhgap19, Cav2, Mrtfa, Soat2, Synpo, Nmnat3, Daam1, Pradc1, Cct7,
Ogfod1, Nudt21, Gne, Mknk2, Lmbrd1, Arap3, Ccl3, Pip4p1, F3, Rps6ka5, Acap2, Tango2, Clu, Socs3, Fnip1, Insig1, Rhog, Mtfr2, Pde6d, Cops7b, Mctp1, Wbp1l, Dynlt1b, Ptpre, Slco2b1,
Birc5, Manf, Arhgef10l, Slc60a2b, H1f2, Rab3gap2, Gm10509, Vash2, Sort1, Xpo7, Tlr9, Igsf9b, Slc38a7, Ssh2, Arvcf, Xab2, Pet100, Pcyt1a, Coq10b, P2ry6, Gbf1, Smarcc2, Srebf1, Zfp68, Fyco1,
Ca13, Far1, Syvn1, Tbccd1, Dnajb11, Gm13275, Smtn, Fzr1, Fdps, Synj2, Arrdc2, Upp1, Klf4, Lrp1, Gadd45b, Adrm1, Septin9, Arhgdib, Zmym5, Anxa7, Lrrc45, Cenpx, Asl, Ncapd2, Mrpl51,
Gbp3, Calm3, Ypel2, Micall2, Rpl36al, Mgat2, Mrpl52, Slc31a2, Pdk2, Katnal1, Cyth2, Septin7, Htra2, Glcci1, Itga5, Itgb7, Cd244a, Pnkd, Kdm3a, Dusp1, Irf8, Pafah2, Aamp, Ttk, Vdr,
Ccdc61, Pdcd7, Zfp960, Ctnna3, Bag3, Zfp689, Clec4a1, Ankrd55, Cald1, Sap30l, Rpl10a, Smarca2, Ctnna1, Eef1a1, Klhdc2, Marchf3, Nf2, Tmem43, Capn2, Gnaz, Ybx1, Tbata, Gjb4, B4gat1, Uba7,
Psma3, Sarnp, Ormdl2, Zbtb40, Sfxn3, Nfkbia, Ncs1, Arfgef3, Mphosph8, Fkbp8, Nherf2, Keap1, Rsrp1, Gcnt2, Dok5, Vasp, Azin1, Aftph, Tfg, Dynlt4, F2r, Tnfrsf12a, Dnajc12, Txndc16, Gpr137c,
Zmym2, Runx1, Ankrd39, Cd276, Amz2, Xaf1, Plaa, Mamstr, Klf11, Oxnad1, Il1r1, Dph3, Psph, Cct6a, Akt3, Nudt9, Morf4l2, Dcp2, Ifi203, Grk6, Klra2, Cdk14, Sirt2, Nfkbib, Eno3,
Adcy7, Fpgt, Chchd4, Arl6ip5, Immp1l, Elp4, Emc7, Mcl1, Hsd17b12, Kmt5b, Fas, Ibtk, Cdca4, Msmo1, Gm33989, Amd2, Amd1, Tmco4, Zfp157, Spty2d1, Krtap4-25, Nfkbie, Snapc2, P2rx6, Lrrc74b,
Usp1, Txnrd1, Gba1, Psmd12, Neurl4, 2810408A11Rik, Akt1s1, Sgms1, Pla2g2e, Zfp959, Xpo1, Tiprl, Trim80, Dipk1a, Crem, Tomt, Lamtor1, Psmd4, Blmh, Mprip, Usp36, Polr3k, Trim9, Ercc1, Ube2f,
Armc1, Fstl3, Diaph3, Poc5, Snf8, Neurl2, Ctsa, Oard1, Nfya, Gtf2h4, Nlrp3, Actb, Trex1, Acer3, Creb3l2, Riok2, Pik3ca, Klhdc10, Sars2, Mrps12, Adamts13, Thrap3, Havcr2, Kmt2e, Wdr45,
Ltn1, Lgals3, Stam, Polr3e, Dnmt1, E2f6, Cdip1, Hexa, Lin37, Polm, Eif6, Ruvbl1, Plat, Ankrd50, Adgre1, Ecm1, Pms2, Aimp2, Got2, Btbd19, H4c8, Mrm1, Lamp1, Xylt1, Slc45a4,
Washc2, Dgat1, Cblb, Arf2, Zscan21, Scaf1, Zfp945, Agfg2, Picalm, Trpm7, Rap2a, Gns, Zfp958, Atg16l2, Egln2, Lgmn, Dynlt1f, Dynlt1c, Nfyc, Gstp1, Il1rn, Tars1, Ip6k1, Cenpu, Pate1

Factor: Fos (Fos proto-oncogene, AP-1 transcription factor subunit)
